Organism: Mus musculus
Source: MSigDB 2026.2.Mm, GO cellular component

Members (6):
- Tyk2 (tyrosine kinase 2)
- Il12a (interleukin 12a)
- Jak2 (Janus kinase 2)
- Il12b (interleukin 12b)
- Il12rb1 (interleukin 12 receptor, beta 1)
- Il12rb2 (interleukin 12 receptor, beta 2)

Set: GOCC_INTERLEUKIN_12_RECEPTOR_COMPLEX
interleukin-12 receptor complex
Exact source: GO:0042022
